adenosylhomocysteine nucleosidase activity
Arabidopsis thaliana, Gene Ontology annotations

Catalysis of the reaction: S-adenosyl-L-homocysteine + H2O = adenine + S-D-ribosyl-L-homocysteine.

Identifier: GO:0008782
Parent terms: is a hydrolase activity, hydrolyzing N-glycosyl compounds
Aspect: molecular function
Evidence codes: EXP inferred from experiment; IEA electronic annotation

Genes annotated directly (1):
- AT4G34840 (Phosphorylase superfamily protein): enables, EXP PMID:18342331; EXP PMID:19249293; IEA
